# regulation of protein complex assembly (GO:0043254)

Organism: Caenorhabditis elegans
Source: WormEnrichr library GO Biological Process AutoRIF Predicted zscore
Set type: genes predicted for the term from their co-expression with genes already linked to it

Genes (200):
pos-1, ubr-5, wee-1.3, smc-4, F41H10.3, tlk-1, jmjd-2, pole-1, srgp-1, patr-1, Y48G1C.8, pup-2, mbk-2, F31F6.3, pqn-65, kin-18, gldr-2, mes-4, ergo-1, brf-1, deps-1, ZC53.1, npp-3, isw-1, cip-2A,
npp-10, pqn-59, lat-1, F31F6.2, arid-1, F48A11.4, age-1, meg-2, prp-8, gld-4, C50E3.5, rcor-1, ulp-2, mbtr-1, ZK524.4, C50F2.2, tag-266, xpo-1, top-2, mex-1, gls-1, rsa-2, pqn-87, pis-1, athp-2,
R09A8.2, mes-1, W06B4.1, lag-1, bltp-2, mcm-3, hmp-2, pqe-1, meg-1, tres-1, dnj-5, attf-3, C02F12.8, gon-4, dock-11, R05H10.3, emb-5, orc-1, unc-71, mre-11, apc-17, lex-1, ccr-4, supr-1, athp-1,
mex-6, let-526, snrp-200, act-2, K09E3.7, B0511.12, tim-1, hcp-1, nasp-2, maco-1, mcd-1, hrpu-1, puf-5, picc-1, glp-1, pqn-20, smc-3, scc-1, ZK829.9, otub-4, hsr-9, pig-1, cpb-3, tbp-1, sas-1,
Y119C1A.1, sinh-1, mtm-3, Y50D7A.8, F26G5.1, M01B12.4, F23D12.2, cdc-25.1, ztf-20, mcm-7, ppm-1.D, dpy-28, F46B6.5, wdr-20, csk-1, C32D5.10, usp-46, npp-7, ani-1, F12F6.1, plk-1, gei-6, vab-1, wnk-1, num-1,
mip-2, ekl-5, let-711, C50B6.3, daf-18, swsn-7, ing-3, kin-4, orc-4, cam-1, F55A12.5, him-1, T11G6.5, zyg-9, ztf-8, meg-3, cfp-1, mex-5, sup-17, Y77E11A.7, rict-1, icp-1, gld-3, puf-7, sumv-1,
sqv-5, ZK688.5, mask-1, F19B10.5, set-16, gon-14, cnk-1, mig-5, puf-6, trpp-9, npp-8, cbp-1, dut-1, apr-1, trcs-2, C49F5.6, dcap-2, pgap-1, zyg-11, T09B9.1, ama-1, ints-2, gsox-1, phf-10, par-3,
ifet-1, cyk-4, sax-7, usip-1, noca-1, nos-1, sur-2, spn-4, sam-10, tol-1, meg-4, samp-1, citk-2, sin-3, fsn-1, mcm-2, rif-1.1, npp-14, mrck-1, rig-4, crml-1, zif-1, Y50D4C.6, lin-36, unc-40
